GO term: xanthine dehydrogenase activity
Species: Arabidopsis thaliana
Database: Gene Ontology annotations
Description: Catalysis of the reaction: xanthine + NAD+ + H2O = urate + NADH + H+.
Identifier: GO:0004854
Parent terms: is a oxidoreductase activity, acting on CH or CH2 groups, NAD or NADP as acceptor
Aspect: molecular function
Evidence codes: IDA direct assay; IEA electronic annotation

Genes annotated directly (2):
- XDH1 (xanthine dehydrogenase 1): enables, IDA PMID:14726515; IEA
- XDH2 (xanthine dehydrogenase 2): enables, IEA
